Phenotype: Lobar holoprosencephaly
Species: Homo sapiens
Database: Human Phenotype Ontology gene annotations
Description: A type of holoprosencephaly in which most of the right and left cerebral hemispheres and lateral ventricles are separated but the most rostral aspect of the telencephalon, the frontal lobes, are fused, especially ventrally.
Identifier: HP:0006870
Parent terms: is a Holoprosencephaly

Genes with this phenotype in their diseases (26):
- B9D1 (B9 domain containing 1): Meckel syndrome (ORPHA:564, frequent)
- B9D2 (B9 domain containing 2): Meckel syndrome (ORPHA:564, frequent)
- CC2D2A (coiled-coil and C2 domain containing 2A): Meckel syndrome (ORPHA:564, frequent)
- CEP290 (centrosomal protein 290): Meckel syndrome (ORPHA:564, frequent)
- CSPP1 (centrosome and spindle pole associated protein 1): Meckel syndrome (ORPHA:564, frequent)
- FGFR1 (fibroblast growth factor receptor 1): Hartsfield-Bixler-Demyer syndrome (OMIM:615465, 13/17); Hartsfield syndrome (ORPHA:2117, very frequent)
- KDM6A (lysine demethylase 6A): Kabuki syndrome 1 (OMIM:147920, 1/1)
- KMT2D (lysine methyltransferase 2D): Kabuki syndrome 1 (OMIM:147920, 1/1)
- MKS1 (MKS transition zone complex subunit 1): Meckel syndrome (ORPHA:564, frequent)
- PTCH1 (patched 1): holoprosencephaly 7 (OMIM:610828, 1/4)
- RAD21 (RAD21 cohesin complex component): Cornelia de Lange syndrome 4 (OMIM:614701, 1/1)
- RPGRIP1 (RPGR interacting protein 1): Meckel syndrome (ORPHA:564, frequent)
- RPGRIP1L (RPGRIP1 like): Meckel syndrome (ORPHA:564, frequent)
- RTTN (rotatin): Microcephalic cortical malformations-short stature due to RTTN deficiency (ORPHA:468631, occasional)
- TBC1D32 (TBC1 domain family member 32): Alsahan-Harris syndrome (OMIM:621307, 2/2)
- TCTN1 (tectonic family member 1): Meckel syndrome (ORPHA:564, frequent)
- TCTN2 (tectonic family member 2): Meckel syndrome (ORPHA:564, frequent)
- TCTN3 (tectonic family member 3): Meckel syndrome (ORPHA:564, frequent)
- TGIF1 (TGFB induced factor homeobox 1): holoprosencephaly 4 (OMIM:142946, 1/2)
- TMEM107 (transmembrane protein 107): Meckel syndrome (ORPHA:564, frequent)
- TMEM216 (transmembrane protein 216): Meckel syndrome (ORPHA:564, frequent)
- TMEM231 (transmembrane protein 231): Meckel syndrome (ORPHA:564, frequent)
- TMEM237 (transmembrane protein 237): Meckel syndrome (ORPHA:564, frequent)
- TMEM67 (transmembrane protein 67): Meckel syndrome (ORPHA:564, frequent)
- TXNDC15 (thioredoxin domain containing 15): Meckel syndrome (ORPHA:564, frequent)
- ZIC2 (Zic family zinc finger 2): holoprosencephaly 5 (OMIM:609637, 10/83)
